3-hydroxyisobutryl-CoA hydrolase deficiency
Homo sapiens, Alliance of Genome Resources disease annotations

An amino acid metabolic disorder characterized by severely delayed psychomotor development, neurodegeneration, increased lactic acid, and brain lesions in the basal ganglia that has material basis in homozygous or compound heterozygous mutation in the HIBCH gene on chromosome 2q32.

Identifier: DOID:0060949
Synonyms: 3-hydroxyisobutyryl-CoA hydrolase deficiency; Beta-Hydroxyisobutyryl CoA Deacylase Deficiency; HIBCHD; HIBCH Deficiency; Methacrylic Acid Toxicity; Methacrylic Aciduria
Parent terms: is a autosomal recessive disease; is a Multiple Abnormalities; is a amino acid metabolic disorder
Evidence codes: IAGP association of genotype and phenotype

Associated genes (1):
- HIBCH (3-hydroxyisobutyryl-CoA hydrolase): implicated, IAGP
